cellular component maintenance
Homo sapiens, Harmonizome dataset GO Biological Process Annotations 2023

The organization process that preserves a cellular component in a stable functional or structural state. (Gene Ontology, GO_0043954)

Link: http://amigo.geneontology.org/amigo/term/GO_0043954
Set type: biological process
Association: gene-biological process associations from curated gene annotations
Measurement: association by literature curation

Genes (13):
FYN, LNPK, IGF1R, TPRN, MTMR2, CLDN1, CLRN2, CLDN3, INSR, TREM2, PRNP, PICK1, ITGA3
